Organism: Homo sapiens
Source: ChEA3 tissue library, breast
Content: genes co-expressed with the factor in samples of this tissue

Co-expressed genes (300):
ZXDA, LIN9, OR8A2P, RP11-49K24.5, HNRNPA1P35, HNRNPA1P2, CFAP144P2, RP11-3L10.3, RP11-408E5.6, RP11-137P24.5, MTND4LP24, RP11-679I18.4, AC018717.2, HNRNPA1P20, UGT1A2P, IHH, CTC-479C5.6, RP11-173E2.1, RP11-97O12.3, MLNR, ZNF861P, RP11-419L9.1, HDGFL1, RP11-405F3.2, OR4C1P,
RPSAP57, FAM25EP, RBAK-RBAKDN, KHDC1P1, LYZL1, XTBD1P2, MBD3L4, OR6D1P, TAAR6, HNRNPA3P7, ATP6V0E1P2, OR10C1, OR5AU1, A3GALT2, CEACAMP6, RP11-710E1.1, RPL5P7, OR7E104P, MTCO1P35, FBLL1, HES3, OR10AD1, GSTA10P, OR5P3, SLC32A1,
RP11-941H19.1, TRBV12-3, ZIC3, GSX2, PROP1, RPS3P7, PITX2, OR7E66P, PSMC1P4, AC023908.1, LONRF2P2, MAGEB18, PNMA6A, FAM90A11, RP11-18B16.1, PRAMEF8, BHLHA9, FAM181A, RP11-22C11.1, RPL12P10, OR56A3, UCN3, HNRNPA1P4, RP4-631H13.5, OR10R3P,
CRTC2, CDK7P1, MBD3L3, RP11-790I12.6, SHISA6, TSLIG2, CH17-184J24.1, XXBAC-B33L19.15, OR4C49P, ZNHIT1P1, GPX5, AE000658.25, RP1-292L20.2, RP3-465N24.5, NUTF2P8, PRSS3P3, KRT8P43, RP11-565J7.1, DUS2, AC007394.3, BNIP3P39, OR6E1P, RP11-107G24.3, OR8A3P, OR7E41P,
OR1N2, NACAP7, ADAM20P3, OR6C1, GDF6, OR7E83P, SMPD4P2, U40455.1, RP11-812D23.1, RP11-64K12.1, SLC25A45, RP11-163O19.8, CRIPTOP5, RP11-693J15.3, HNRNPLP1, MRGPRE, IGKV1OR-2, INO80B, RP11-288K12.1, OR2L5, HNRNPA1P51, TRIM62, OR8B9P, RP11-53I6.1, RP11-10G12.2,
RP11-500M8.6, HHATL, VDR, RP11-851M3.1, AC094019.4, IQCC, SPCS2P3, OR5M2P, KIF5A, RP11-411B10.8, AC011406.2, SPATA31A1, C6orf47, RPSAP2, OR4A1P, RP11-5A11.1, GIT2, GPR31, RP11-158I3.1, MTND1P28, SLC6A13, RPSAP14, SNX6P1, RP11-568J23.1, RP11-19N8.2,
SYNDIG1, IFNA7, PRAMEF6, OR52M1, AP000361.2, CTRB1, RP5-994D16.12, TGIF2P1, AC006483.5, SPATA31A3, CACNG7, CRNN, CYP11B1, RBM22P6, ATP2A3, NXF3, GAPDHP26, CTD-2224J9.8, MIA-RAB4B, MTND2P14, CTB-88F18.2, FKBP4P6, AP000357.4, PRAMEF22, RP11-956J14.2,
SUMO2P14, TUBBP1, ZNF750, U82695.5, GUSBP4, RPRML, TNRC18P3, MSANTD2P1, TMEM178A, SYNDIG1L, C8G, TPO, HOXA2, RP11-388K12.3, GLS2, CDIPT, UBQLN1, TUBB8P4, MYH7B, PPP1R14D, AC004159.1, SNAP91, LRFN2, EXOC8, TLR12P,
SPMIP3, GOT1, SINHCAF, THAP12P9, ST8SIA3, ZIC4, USP17L13, GNB3, CACNG2, PRAMEF18, SNAP23P1, RP11-190C22.1, ATXN7L3, DNM1P31, ZNF589, IGKV1OR9-2, USP24P1, TIGD2, ZFR, FAM90A26, DCAF12L2, RNASE9, CALR3, ADORA3, PRAMEF27,
RARB, SDR9C7, TRBV7-9, HOXA9, FTLP1, RRAGB, PHEX, PPIAP33, EID2B, FAM32BP, PRAMEF5, RP11-403I13.4, CH17-13I23.3, TEKT2, MAP4K3, OR7C1, LL0XNC01-131B10.2, RP1-20N18.10, IGKV3D-31, RPL9P25, B3GAT2, MTND5P15, PSMD4P1, ACTR3BP3, SSTR3,
MTND4P5, RP11-253E3.1, DNM1P30, RP11-64C12.3, RP11-140L24.3, SUMO2P17, NOXRED1, KRT32, AC009120.8, SLC49A4, ZNF23, CTD-2102P23.1, RP11-89K11.1, MESP2, SPEG, WDR20, NUS1P1, VN1R96P, HLA-H, FAM185A, MB21D2, KCNH1, SIAH1, HNRNPA1P26, RPS15AP40,
ARHGEF33, NUP153, CH507-154B10.3, B3GLCT, RP11-163O19.11, ADNP2, ZBTB33, SLC45A4, AKR1C6P, GZMH, GGTLC2, PPP1R17, RP11-69L16.6, PRKCE, ZNF670, ZBTB6, RP11-22N12.2, AC098826.4, SETD7, PPIAP3, AKAP11, RP11-298C3.2, MUS81, RP11-101E19.7, MIER3

Transcription factor: ZXDB (zinc finger X-linked duplicated B)
